Organism: Homo sapiens
Source: Alliance of Genome Resources disease annotations
Evidence codes: IEP expression pattern

Associated genes (1):
- HNF1A (HNF1 homeobox A): marker, IEP PMID:15649945

Disease: chromophobe renal cell carcinoma
A renal cell carcinoma that has material basis in chromophobe cell that appear pale when viewed under microscope, but that are larger and display different features than clear cells.
Identifier: DOID:4471
Synonyms: chromophobe adenocarcinoma; chromophobe carcinoma of kidney; kidney chromophobe; renal cell carcinoma, chromophobe cell
Parent terms: is a renal cell carcinoma
